normal growth on mycophenolic acid
Schizosaccharomyces pombe, PomBase single-locus phenotype annotations

A phenotype in which vegetative cell population growth is normal (i.e. indistinguishable from wild type) in a medium containing mycophenolic acid.

Identifier: FYPO:0007074
Synonyms: normal cell population growth in presence of mycophenolic acid; normal cell population growth on MPA; normal cell population growth on mycophenolic acid; normal vegetative cell population growth on mycophenolic acid
Parent terms: is a normal vegetative cell population growth

Genes whose perturbation gives this phenotype (5):
- dsk1 (SR protein-specific kinase Dsk1): dsk1delta (deletion, cell growth assay) PMID:39789818
- htb1 (histone H2B Htb1): htb1-F69L (amino_acid_mutation, Not assayed or wild type, cell growth assay) PMID:38718864; htb1-D50N (amino_acid_mutation, Not assayed or wild type, cell growth assay) PMID:38718864; htb1-E112Q (amino_acid_mutation, Not assayed or wild type, cell growth assay) PMID:38718864; 8 more
- mcs6 (transcription factor TFIIH associated cyclin-dependent protein kinase Mcs6): mcs6-S165A (amino_acid_mutation, Not assayed or wild type, cell growth assay) PMID:22508988
- rad3 (ATR checkpoint kinase Rad3): rad3delta (deletion, cell growth assay) PMID:38718864
- rpb9 (DNA-directed RNA polymerase II core subunit Rpb9): rpb9-1-74 (partial_amino_acid_deletion, Not assayed or wild type, cell growth assay) PMID:33775921
